brown fat cell differentiation (GO:0050873)
Mus musculus, miEAA, GO Annotations indirect mature

microRNAs (69):
- mmu-miR-150-5p
- mmu-miR-210-5p
- mmu-miR-665-3p
- mmu-miR-101b-3p
- mmu-miR-511-5p
- mmu-miR-669f-3p
- mmu-miR-465a-5p
- mmu-miR-223-3p
- mmu-miR-27a-3p
- mmu-miR-146a-5p
- mmu-miR-3063-3p
- mmu-miR-669c-3p
- mmu-miR-27a-5p
- mmu-miR-335-3p
- mmu-miR-101a-3p
- mmu-miR-144-3p
- mmu-let-7e-5p
- mmu-miR-466o-3p
- mmu-miR-465b-5p
- mmu-miR-1927
- mmu-miR-221-3p
- mmu-miR-3089-5p
- mmu-miR-26b-5p
- mmu-miR-17-5p
- mmu-miR-297a-5p
- mmu-miR-466m-3p
- mmu-miR-1193-3p
- mmu-miR-431-5p
- mmu-miR-466f-3p
- mmu-miR-709
- mmu-miR-10b-5p
- mmu-miR-706
- mmu-miR-541-5p
- mmu-miR-10a-5p
- mmu-miR-466i-3p
- mmu-miR-677-5p
- mmu-miR-3552
- mmu-miR-27b-3p
- mmu-miR-124-3p
- mmu-miR-876-5p
- mmu-miR-329-3p
- mmu-miR-29a-3p
- mmu-miR-301b-3p
- mmu-miR-467f
- mmu-miR-30e-5p
- mmu-miR-133a-3p
- mmu-miR-155-5p
- mmu-miR-3062-5p
- mmu-miR-362-3p
- mmu-miR-804
- mmu-miR-7b-5p
- mmu-miR-129-5p
- mmu-miR-339-5p
- mmu-miR-15a-5p
- mmu-miR-669e-5p
- mmu-miR-19b-3p
- mmu-miR-195a-5p
- mmu-miR-327
- mmu-miR-324-3p
- mmu-miR-690
- mmu-miR-1195
- mmu-miR-465c-5p
- mmu-miR-135b-5p
- mmu-miR-1224-5p
- mmu-miR-466q
- mmu-miR-9-5p
- mmu-miR-135a-5p
- mmu-miR-298-5p
- mmu-miR-181a-5p
